Set: nimodipine CTD 00006398
Species: Homo sapiens
Database: Enrichr library DSigDB
Set type: genes related to a drug: targets, kinase assay hits, perturbation signatures and literature links
Resource: http://tanlab.ucdenver.edu/DSigDB/DSigDBv1.0/

Genes (16):
ADAM10, AHR, AR, ATAD5, BAX, BCL2, CASP3, CASP7, CYP3A4, FOS, NR1H4, NR1I2, NR3C1, NSD2, PRKN, TDP1
